Organism: Mus musculus
Source: Gene Ontology annotations
Aspect: biological process
Evidence codes: IEA electronic annotation; IGI genetic interaction; IMP mutant phenotype; ISO sequence orthology; ISS sequence or structural similarity; TAS traceable author statement

Genes annotated directly (20):
- Abl1 (Abl proto-oncogene 1, non-receptor tyrosine kinase): involved in, IEA
- Arid2 (AT-rich interaction domain 2): acts upstream of or within, IMP PMID:25299188
- Bmp10 (bone morphogenetic protein 10): involved in, IMP PMID:15073151
- Ctnnb1 (catenin beta 1): involved in, TAS PMID:20299672
- Dipk2a (divergent protein kinase domain 2A): involved in, ISS; IEA; ISO
- Fes (Fes proto-oncogene, tyrosine kinase): involved in, IEA
- Fgf1 (fibroblast growth factor 1): involved in, TAS PMID:20299672; IEA
- Fgf2 (fibroblast growth factor 2): involved in, TAS PMID:20299672; IEA
- Foxc1 (forkhead box C1): acts upstream of or within, IGI with Foxc2 (occurs in heart) PMID:16839542
- Foxc2 (forkhead box C2): acts upstream of or within, IGI with Foxc1 (occurs in heart) PMID:16839542
- Nkx2-5 (NK2 homeobox 5): acts upstream of or within, IGI with Smad1 PMID:17350578
- Notch1 (notch 1): involved in, IMP PMID:21311046
- Prkar1a (protein kinase, cAMP dependent regulatory, type I, alpha): acts upstream of or within, IMP (occurs in heart) PMID:18316483
- Rxra (retinoid X receptor alpha): acts upstream of or within, IGI with Rxrb PMID:9428411; IMP PMID:9428411 | involved in, TAS PMID:20299672
- Rxrb (retinoid X receptor beta): acts upstream of or within, IGI with Rxra PMID:9428411
- Ski (ski proto-oncogene): involved in, IEA
- Smad1 (SMAD family member 1): acts upstream of or within, IGI with Nkx2-5 PMID:17350578; IMP PMID:17350578
- Tenm4 (teneurin transmembrane protein 4): acts upstream of or within, IMP PMID:17350578
- Tgfb2 (transforming growth factor, beta 2): involved in, ISS; IEA; ISO
- Tgfbr3 (transforming growth factor, beta receptor III): involved in, IMP PMID:12773577

GO term: cardiac muscle cell proliferation
The expansion of a cardiac muscle cell population by cell division.
Identifier: GO:0060038
Synonyms: cardiac myocyte proliferation; heart muscle cell proliferation
Parent terms: is a striated muscle cell proliferation; part of cardiac muscle tissue growth
